Organism: Homo sapiens
Source: miEAA, miRPathDB GO Molecular function mature

microRNAs (1):
- hsa-miR-144-3p

microRNA set: ubiquitin-specific protease activity involved in negative regulation of ERAD pathway
